GO term: cell tip
Species: Gallus gallus
Database: Gene Ontology annotations
Description: The region at the end of the longest axis of a cylindrical or elongated cell.
Identifier: GO:0051286
Synonyms: cell end
Parent terms: is a cell pole
Aspect: cellular component
Evidence codes: IEA electronic annotation

Genes annotated directly (5):
- A0A8V0YZ16: located in, IEA
- GNB5 (G protein subunit beta 5): is active in, IEA
- LRIT3 (leucine rich repeat, Ig-like and transmembrane domains 3): is active in, IEA
- PKP2 (plakophilin 2): located in, IEA
- RGS7 (regulator of G protein signaling 7): is active in, IEA
